Organism: Homo sapiens
Source: ChEA3 tissue library, muscle
Content: genes co-expressed with the factor in samples of this tissue

Co-expressed genes (300):
CAMK2B, RNF123, FHL3, KIF1C, TCEA3, TOM1, GMPR, EEPD1, PDK2, DYRK1B, RAD23A, GAMT, ZNF76, DUSP26, ASB16, WDTC1, NEURL1, C19orf47, HAGH, IPO13, PPP1R3F, MYH14, USP19, ARHGEF10L, CBX7,
TRIP10, PLPP7, OGDH, ADSS1, KCNJ11, PACSIN3, CAND2, RTN2, EEF1A2, RXRA, ASB10, SEMA4D, RORC, CACNG6, CLUH, ART1, SEMA6C, PRKN, ALDH1L1, PPP1R1A, SLC29A2, KCNJ12, STAT5B, SLC25A42, ACO2,
TADA2B, FHOD1, KCNA7, MEF2D, PROB1, TCAP, NMNAT3, SCN1B, LRRC20, DENND4B, MAPK12, FBXW4, DVL1, UBAC1, PGPEP1L, ANKRD23, DGLUCY, RPUSD4, MYLK2, KEAP1, FXYD1, SPEG, CNKSR1, TMEM38A, COQ8A,
CHRNA10, DNAJA3, PHKG1, FOXO4, RPL3L, COX6A2, ACADS, UQCRC1, RGMA, TMEM52, FYCO1, PYGM, CRAT, ATP2A1, TMOD4, MAPT, SLC2A4, TRAPPC9, VPS4A, ILRUN, ATP2B2, FLII, TNNI2, PNPLA7, ZBTB47,
POLL, CFAP46, SYNPO, P2RY2, DCAF6, USP2, ECSIT, ACADVL, C22orf39, CAMK2A, RNF157, TRIM7, HEXIM2, LRRC14B, PANK4, TMEM143, FXR2, PRPF40B, TMEM94, KLHL38, IDH2, MYOZ1, MYBPC2, VWA7, ATG4D,
MFN2, MIEF2, LDHD, SMTNL2, FBXO31, AKAP1, ASB2, TEF, DCUN1D2, SGF29, PARVB, PCIF1, CORO6, RNF10, NDRG2, ARAF, ALKBH5, MYADML2, MYOZ3, UBE2D4, PGM1, RASA4B, FEM1A, CRY2, MACROD1,
TMEM201, NOL3, TNNT1, PEBP4, ZNF592, JPH1, SATB1, UCKL1, THRA, ZNF784, TRIM54, PTP4A3, PFKM, PERM1, MAPKAPK3, PGAM2, ENO3, ESRRA, ACSS2, FAAH, MVB12B, PPP6R2, CAP2, SDHA, PLA2G4F,
MAOB, MIB2, OPTN, SMTNL1, KCNS3, DBNDD2, GKAP1, MAST2, KLHL30, ST3GAL3, TBC1D17, IMPA2, LBX1, RAF1, CCDC69, SCN4A, SETD3, ACHE, FITM1, STK25, ZNRF1, RASA4, ALDH5A1, SLC24A3, CHCHD10,
RILP, RILPL1, HJV, CLCN1, GPR157, SNTA1, MLLT6, CLIC5, C10orf71, POU6F1, SHISA4, MAF1, CACNG1, HHATL, TRAP1, TNNC2, MBP, SAMM50, AGPAT3, MAP3K10, MLXIP, KAT8, PPM1J, DMTN, NLRX1,
DUSP29, CELSR2, STBD1, D2HGDH, GPT2, NECAB3, NDUFV1, HIF1AN, ATP5F1D, KCNT1, UCP3, GYS1, PRKCQ, SLN, DCAF5, ADHFE1, ZNF672, RNF31, NFATC1, TRAK1, ANK1, PACS2, CPT1B, CACNB1, PEX5,
MROH8, UBE2QL1, KANK3, SH2B2, CACNA2D3, GPD1, SRRD, COX7A1, HDAC11, KBTBD12, ZNF853, DCAF11, HEXD, GPT, MKNK2, AMPD1, CACNA1S, CEP85, ALDH4A1, SGCA, NOS1, JPH2, ZNF710, EPS15L1, TACC2,
DEXI, RCSD1, SBK1, STAC3, MDH2, ASB8, ARHGEF37, DHRS7C, ECH1, TLE2, PLCD3, TECR, STIM1, WDR62, KLHL33, SYPL2, LMO1, PFKFB1, MRPL38, TNNT3, MN1, NKAIN1, BTBD6, TBX1, KBTBD13

Transcription factor: TFEB (transcription factor EB)
